Gene list: LINC01941
Species: Homo sapiens
Database: Enrichr library lncHUB lncRNA Co-Expression
Set type: genes whose expression correlates most with the named gene across public RNA-seq samples
Resource: https://amp.pharm.mssm.edu/lnchub/

Genes (100):
- HYAL4 (hyaluronidase 4)
- OR2G2 (olfactory receptor family 2 subfamily G member 2)
- TPTE (transmembrane phosphatase with tensin homology)
- SLC43A1 (solute carrier family 43 member 1)
- SCML2 (Scm polycomb group protein like 2)
- CEBPZ (CCAAT enhancer binding protein zeta)
- APOC4-APOC2 (APOC4-APOC2 readthrough (NMD candidate))
- PAQR9 (progestin and adipoQ receptor family member 9)
- POU5F1B (POU class 5 homeobox 1B)
- SEMA4G (semaphorin 4G)
- NANOGP8 (Nanog homeobox retrogene P8)
- LPGAT1 (lysophosphatidylglycerol acyltransferase 1)
- ZNF728 (zinc finger protein 728)
- CT47A1 (cancer/testis antigen family 47 member A1)
- NEURL3 (neuralized E3 ubiquitin protein ligase 3)
- SLC38A3 (solute carrier family 38 member 3)
- NANOG (Nanog homeobox)
- ZNF723 (zinc finger protein 723)
- POU5F1 (POU class 5 homeobox 1)
- UBASH3B (ubiquitin associated and SH3 domain containing B)
- SLC25A13 (solute carrier family 25 member 13)
- ASGR2 (asialoglycoprotein receptor 2)
- RFPL4B (ret finger protein like 4B)
- ONECUT1 (one cut homeobox 1)
- NR5A2 (nuclear receptor subfamily 5 group A member 2)
- CT47A6 (cancer/testis antigen family 47 member A6)
- VN1R4 (vomeronasal 1 receptor 4)
- APOB (apolipoprotein B)
- ERCC6L (ERCC excision repair 6 like DNA helicase)
- NR6A1 (nuclear receptor subfamily 6 group A member 1)
- DCAF4L2 (DDB1 and CUL4 associated factor 4 like 2)
- FAM124B (family with sequence similarity 124 member B)
- FGFR4 (fibroblast growth factor receptor 4)
- F5 (coagulation factor V)
- TTC31 (tetratricopeptide repeat domain 31)
- CHD1L (chromodomain helicase DNA binding protein 1 like)
- TM4SF4 (transmembrane 4 L six family member 4)
- SEC14L4 (SEC14 like lipid binding 4)
- PRKAB2 (protein kinase AMP-activated non-catalytic subunit beta 2)
- ZNF99 (zinc finger protein 99)
- ZNF200 (zinc finger protein 200)
- FAM222B (family with sequence similarity 222 member B)
- WDHD1 (WD repeat and HMG-box DNA binding protein 1)
- TTLL4 (tubulin tyrosine ligase like 4)
- ALB (albumin)
- SLC30A10 (solute carrier family 30 member 10)
- C19orf85 (chromosome 19 open reading frame 85)
- APOC2 (apolipoprotein C2)
- IGF2BP1 (insulin like growth factor 2 mRNA binding protein 1)
- DCAF8L2 (DDB1 and CUL4 associated factor 8 like 2)
- WDR55 (WD repeat domain 55)
- KNTC1 (kinetochore associated 1)
- ZNF534 (zinc finger protein 534)
- CPN1 (carboxypeptidase N subunit 1)
- ZBTB39 (zinc finger and BTB domain containing 39)
- MAGEB1 (MAGE family member B1)
- HDGFL1 (HDGF like 1)
- NEDD4 (NEDD4 E3 ubiquitin protein ligase)
- TRIM71 (tripartite motif containing 71)
- RPL10L (ribosomal protein L10 like)
- VTN (vitronectin)
- PHC1 (polyhomeotic homolog 1)
- KHDC3L (KH domain containing 3 like, subcortical maternal complex member)
- POLE (DNA polymerase epsilon, catalytic subunit)
- RBMXL2 (RBMX like 2)
- APOH (apolipoprotein H)
- AEN (apoptosis enhancing nuclease)
- GMNN (geminin DNA replication inhibitor)
- ZNF716 (zinc finger protein 716)
- ZFP42 (ZFP42 zinc finger protein)
- SLC38A9 (solute carrier family 38 member 9)
- ZNF492 (zinc finger protein 492)
- THOC5 (THO complex subunit 5)
- ZNF490 (zinc finger protein 490)
- DHX33 (DEAH-box helicase 33)
- ERVW-1 (endogenous retrovirus group W member 1, envelope)
- ABCC2 (ATP binding cassette subfamily C member 2)
- GJB1 (gap junction protein beta 1)
- ZNF676 (zinc finger protein 676)
- GTSF1 (gametocyte specific factor 1)
- ZNF578 (zinc finger protein 578)
- DDX53 (DEAD-box helicase 53)
- A1CF (APOBEC1 complementation factor)
- SALL4 (spalt like transcription factor 4)
- REDIC1 (regulator of DNA class I crossover intermediates 1)
- POU4F1 (POU class 4 homeobox 1)
- PPP4R3C (protein phosphatase 4 regulatory subunit 3C)
- XYLB (xylulokinase)
- UGT2B4 (UDP glucuronosyltransferase family 2 member B4)
- AGT (angiotensinogen)
- VENTX (VENT homeobox)
- TGIF2LY (TGFB induced factor homeobox 2 like Y-linked)
- SERPINA1 (serpin family A member 1)
- MAGEB2 (MAGE family member B2)
- CEBPA (CCAAT enhancer binding protein alpha)
- SFRP5 (secreted frizzled related protein 5)
- MT1B (metallothionein 1B)
- ZNF729 (zinc finger protein 729)
- TET1 (tet methylcytosine dioxygenase 1)
- ITIH2 (inter-alpha-trypsin inhibitor heavy chain 2)
